Organism: Homo sapiens
Source: Enrichr library Jensen COMPARTMENTS
Set type: proteins located in a subcellular compartment
Resource: http://compartments.jensenlab.org/

Genes (1145):
A1BG, A2M, AAK1, ABCA1, ABCA12, ABCA2, ABCA3, ABCB4, ABCC4, ABCC8, ABHD2, ACR, ACRBP, ACRV1, ACSBG1, ACTN1, ACTN2, ACTN4, ADA, ADAM10, ADAM15, ADAM8, ADD2, AFTPH, AGFG1,
AGTRAP, AHCY, AHNAK2, AHSG, AIMP1, AKAP3, ALB, ALDOA, AMBRA1, AMN, AMOT, AMPH, ANG, ANGPTL6, ANKRD27, ANP32E, ANXA1, ANXA11, ANXA13, ANXA2, ANXA3, ANXA6, AP1AR, AP1B1, AP1G1,
AP1G2, AP1M1, AP1M2, AP1S1, AP1S2, AP1S3, AP2A1, AP2A2, AP2B1, AP2M1, AP2S1, AP3B1, AP3B2, AP3M1, AP3M2, AP3S1, AP3S2, APBA1, APBA2, APH1B, APLP2, APOA1, APOB, APOE, APOH,
APP, APPBP2, AQP2, AQP6, ARC, ARCN1, AREG, ARF1, ARF6, ARFGEF2, ARFGEF3, ARHGAP21, ARHGAP30, ARHGDIB, ARHGDIG, ARHGEF2, ARL14, ARRB1, ARRB2, ARRDC4, ASTL, ASTN1, ASTN2, ATG12, ATG14,
ATG5, ATM, ATP10B, ATP13A2, ATP1A1, ATP1B3, ATP6V0A1, ATP6V0A2, ATP6V0A4, ATP6V0B, ATP6V0C, ATP6V0D1, ATP6V0D2, ATP6V0E1, ATP6V0E2, ATP6V1B2, ATP6V1E2, ATP6V1G2, ATP7A, ATP8A1, ATP8B3, AVP, AXIN1, AXIN2, AZIN2,
AZU1, B2M, BACE1, BAIAP2, BAIAP2L2, BCAP31, BCL2L1, BDNF, BECN1, BET1, BGN, BLOC1S3, BLOC1S5, BLOC1S6, BMF, BRCA2, BRSK1, BSG, C1QTNF5, C2CD5, C3W5P5, C5AR1, CA4, CACNG2, CACNG3,
CACNG4, CACNG8, CADPS, CADPS2, CALR, CALU, CALY, CAMK2A, CAMK2B, CAMK2D, CAMK2G, CAMKV, CAMP, CANX, CAPG, CAPN11, CAPZA3, CARTPT, CATSPER3, CATSPER4, CAV1, CAV2, CBARP, CBY2, CCDC88A,
CCT4, CD163, CD207, CD2AP, CD36, CD46, CD55, CD59, CD63, CD74, CD9, CD93, CDC37L1, CDC42, CDC50A, CDK16, CEACAM1, CEMIP, CEP131, CEP290, CFD, CFTR, CHGA, CHGB, CHIC1,
CHIC2, CHMP3, CHMP4A, CHP1, CIMAP3, CKAP4, CLCA1, CLCN3, CLEC3B, CLIC4, CLINT1, CLIP1, CLK3, CLN3, CLTA, CLTB, CLTC, CLTCL1, CLU, CLVS1, CLVS2, CNGA2, CNGA4, CNGB1, CNIH1,
CNIH2, CNIH3, CNP, CNST, COL1A1, COL7A1, COLEC12, COMMD1, COMMD7, COMMD9, COPA, COPB1, COPB2, COPE, COPG1, COPG2, COPS4, COPS5, COPZ1, COPZ2, CORO1A, CORO7, CORO7-PAM16, CPA3, CPE,
CPNE6, CRCP, CRHBP, CRISP3, CRISPLD2, CSPG5, CTLA4, CTNNA1, CTNS, CTSB, CTSC, CTSD, CTSG, CTSH, CTSV, CTSW, CTSZ, CTTNBP2, CUBN, CUZD1, CXADR, CXCR4, CYB5R1, CYBA, CYBB,
CYLC1, DAB2, DAB2IP, DBH, DBNL, DCT, DDC, DDHD2, DEFA1, DEFA1B, DEFA3, DEFA4, DEFA5, DENND1A, DENND1B, DENND1C, DENND4C, DGKD, DGKI, DIPK2A, DISC1, DISP3, DLD, DLG4, DMBT1,
DMTN, DMXL2, DNAJC5, DNM1, DNM1L, DNM2, DOC2A, DPP4, DPP7, DPYSL3, DRD2, DRD3, DST, DTNBP1, DUSP16, DVL1, DVL2, DYNLT1, DYNLT4, DYSF, EBAG9, EBP, ECE1, ECE2, ECM1,
ECPAS, ECRG4, EDN1, EGF, EGFR, EHD3, ELANE, ENKUR, ENTPD7, EPN2, EPN3, EPS15, EQTN, ERG28, ERP29, ESD, EXOC3, EXOC3L1, F13A1, F5, F8, FABP9, FAM170B, FAM3C, FASLG,
FASN, FCGR1A, FCGR1BP, FCHO2, FES, FFAR4, FGA, FGB, FGFR1, FGFR2, FGFR3, FGFR4, FGFRL1, FGG, FLOT1, FLOT2, FLRT1, FMN2, FMNL1, FN1, FNBP1, FNBP1L, FNDC3A, FOLR1, FSTL3,
FSTL4, FURIN, FZD2, FZD4, FZD5, FZD6, GABARAPL1, GABRA2, GAD1, GAD2, GAL, GALNT15, GANAB, GARS1, GAS6, GCG, GCHFR, GDE1, GGA2, GGH, GGNBP2, GHRHR, GHRL, GIP, GIPC1,
GJA1, GLIPR1L1, GNA13, GNAI3, GNAS, GNAT3, GNRH1, GOLGA2, GOLGA5, GOLIM4, GOPC, GOSR1, GOSR2, GPER1, GPHRB, GPNMB, GPR107, GPR143, GPR161, GPRC5A, GPRC5B, GPRC5C, GRIA1, GRIA2, GRIA3,
GRIA4, GRIN1, GRIN2A, GRIP1, HAP1, HAX1, HBA1, HBA2, HBB, HBEGF, HCK, HCRT, HERC3, HEXA, HEXB, HGF, HILPDA, HIP1, HIP1R, HLA-A, HLA-B, HLA-C, HLA-DPA1, HLA-DPB1, HLA-DQA2,
HLA-DRA, HLA-DRB1, HLA-DRB5, HLA-E, HLA-F, HLA-G, HM13, HP, HPS1, HPS4, HPX, HRG, HSP90AA1, HSP90AB1, HSP90B1, HSPA5, HSPA8, HSPD1, HSPH1, HTR2A, HTT, HYAL2, HYOU1, ICA1, IDUA,
IER3IP1, IFNGR2, IFT74, IGF1, IGF2, IGF2R, IL15RA, IL1B, IL33, INPP5B, INPP5F, INS, IQCF1, IQUB, IRGM, ISLR, IST1, ITGA1, ITGA2B, ITGAV, ITGB1, ITGB3, ITGB5, ITIH3, ITIH4,
ITM2B, ITPR1, ITPR2, ITPR3, ITSN1, IZUMO1, KCNA1, KCNJ4, KCNK1, KCNK9, KCNQ1, KDELR1, KDELR2, KDELR3, KDR, KIF1B, KIF5B, KIFC3, KIT, KLC1, KLHL12, KLK13, KLK5, KLK7, KNG1,
KNL1, LACRT, LAMP1, LAMP2, LAMP3, LAMP5, LDLR, LEFTY2, LGALS3BP, LGI3, LMAN1, LMAN1L, LMAN2, LMAN2L, LMBRD1, LNPEP, LOXL1, LRGUK, LRIG3, LRP1, LRP2, LRRK2, LTF, M6PR, MALL,
MALRD1, MAP6D1, MAPKAP1, MARCHF1, MARCHF11, MARCHF3, MARCHF8, MARCO, MCFD2, MDM2, MFF, MLANA, MME, MMP14, MMRN1, MORN2, MPO, MREG, MSR1, MT3, MTMR2, MTSS1, MYH11, MYO1C, MYO1E,
MYO5A, MYO5B, MYO6, MYO7A, MYOC, MYOF, MYRIP, N4BP3, NAP1L1, NAPSA, NCALD, NCF1, NCF2, NCF4, NCS1, NCSTN, NDEL1, NECAP1, NECAP2, NEU1, NGF, NKD2, NLGN3, NOS3, NOSTRIN,
NOTCH1, NPC1L1, NPPC, NPTX1, NRBF2, NRGN, NRSN1, NRSN2, NRXN1, NSG2, NTF3, NTF4, NTS, NUCB1, NUDT1, NUMB, OCA2, OCLN, OCRL, OLFM4, OPRL1, OPTN, ORM1, ORM2, OTOF,
OVGP1, OXT, P4HB, PACS1, PACSIN1, PACSIN2, PALM, PAM, PATE4, PCDH7, PCSK1, PCSK1N, PCSK2, PCSK4, PCSK5, PCSK9, PDCD6IP, PDE6D, PDGFA, PDGFB, PDGFRB, PDIA3, PDIA4, PDIA6, PDPK1,
PF4, PHACTR2, PHETA1, PHETA2, PHLDA1, PI4K2A, PI4KA, PICALM, PICK1, PIGT, PIK3C2A, PIK3C2B, PIK3C3, PIK3R4, PKD1, PKN1, PLA1A, PLA2G1B, PLA2G2A, PLA2G4A, PLA2G4D, PLAT, PLD1, PLEKHF2, PLEKHG5,
PLG, PLIN3, PMEL, POMC, POMT1, PPBP, PPFIA3, PPIB, PPT1, PRDX1, PRDX6, PRF1, PRG2, PROS1, PRSS16, PRSS57, PTCH1, PTPN23, PTPRN, PTPRN2, QSOX1, RAB10, RAB11A, RAB11B, RAB11FIP1,
RAB11FIP2, RAB11FIP4, RAB11FIP5, RAB13, RAB14, RAB17, RAB1A, RAB1B, RAB20, RAB21, RAB22A, RAB23, RAB25, RAB26, RAB27A, RAB27B, RAB29, RAB2A, RAB31, RAB32, RAB34, RAB35, RAB37, RAB38, RAB39A,
RAB3A, RAB3B, RAB3C, RAB3D, RAB43, RAB4A, RAB4B, RAB4BP, RAB5A, RAB5B, RAB5C, RAB6A, RAB6B, RAB7A, RAB8A, RAB8B, RAB9A, RAB9B, RABAC1, RABEP1, RABEPK, RAC1, RAC2, RACGAP1, RALA,
RAN, RAPGEF2, RAPGEF6, RARRES2, RASSF9, RGL4, RGS19, RGS20, RHBG, RHO, RHOQ, RILP, RIN3, RINL, RND2, RNF144A, RNPEP, ROR2, RPH3A, RPH3AL, RPN1, RPS27A, RUSC1, SAA1, SAR1B,
SAYSD1, SCAMP2, SCAMP5, SCAP, SCARB1, SCARF1, SCFD1, SCG2, SCG3, SCG5, SCGB1A1, SCGB3A2, SCGN, SCN8A, SCNN1B, SCYL1, SCYL2, SDCBP, SEC13, SEC23A, SEC23B, SEC23IP, SEC24A, SEC24B, SEC24C,
SEC24D, SEC31A, SEC31B, SELENOP, SELP, SEMA4C, SEPTIN5, SEPTIN6, SERHL2, SERPINA1, SERPINA3, SERPINA4, SERPINA5, SERPINE1, SERPINE2, SERPINF1, SERPINF2, SERPING1, SFN, SFTA2, SFTA3, SFTPA1, SFTPA2, SFTPB, SFTPC,
SFTPD, SGIP1, SGK3, SGSM1, SGSM2, SH3BP4, SH3GL2, SH3KBP1, SIGMAR1, SIPA1, SKIL, SLA2, SLAMF1, SLC11A1, SLC17A5, SLC17A6, SLC17A7, SLC17A8, SLC18A1, SLC18A2, SLC18A3, SLC1A4, SLC1A5, SLC24A5, SLC26A6,
SLC2A1, SLC2A4, SLC2A8, SLC30A2, SLC30A3, SLC30A4, SLC30A5, SLC30A7, SLC30A8, SLC32A1, SLC39A2, SLC39A4, SLC3A2, SLC40A1, SLC45A2, SLC6A17, SLC75A1, SLIRP, SMAGP, SMO, SMPD1, SNAP23, SNAP25, SNAP91, SNAPIN,
SNCA, SNCAIP, SND1, SNTB2, SNX15, SNX17, SNX18, SNX19, SNX21, SNX22, SNX24, SNX3, SNX33, SNX5, SNX6, SNX7, SNX9, SOCS1, SOD1, SORT1, SPACA1, SPACA3, SPACA4, SPACA7, SPACA9,
SPAG8, SPAG9, SPARC, SPESP1, SPG21, SPINK1, SPINK13, SPINK2, SPINK5, SPINK8, SPIRE1, SPIRE2, SPP2, SPPL2A, SPPL2C, SPPL3, SPRED2, SPX, SREBF1, SREBF2, SRGAP2, SRGN, SSPN, STAB1, STAB2,
STARD4, STEAP2, STING1, STK16, STK26, STK31, STOM, STON2, STX11, STX12, STX17, STX19, STX1A, STX1B, STX2, STX3, STX4, STX5, STX6, STX7, STXBP1, STXBP2, STXBP3, STXBP5, STXBP5L,
SUN1, SURF4, SV2A, SV2B, SV2C, SVOP, SYBU, SYCN, SYK, SYN1, SYN3, SYNGR1, SYNGR2, SYNGR3, SYNGR4, SYNPR, SYNRG, SYP, SYPL1, SYPL2, SYT1, SYT10, SYT11, SYT12, SYT13,
SYT17, SYT2, SYT3, SYT4, SYT5, SYT6, SYT7, SYT8, SYT9, SYTL1, SYTL2, SYTL3, SYTL4, SYTL5, TAOK2, TBC1D2, TBC1D21, TBC1D4, TBC1D7, TBXA2R, TCIRG1, TCP1, TEKT3, TEPSIN, TEX101,
TEX22, TEX261, TF, TFRC, TGFA, TGFB1, TGFB2, TGFB3, TGOLN2, TH, THBS1, THBS2, TIMP1, TIMP3, TIRAP, TLR1, TLR2, TLR6, TLR7, TLR9, TMED10, TMED2, TMED3, TMED7, TMED9,
TMEM163, TMEM168, TMEM184A, TMEM187, TMEM190, TMEM198, TMEM225, TMEM230, TMEM33, TMEM35A, TMEM67, TMSB4X, TMX3, TNK2, TOR1A, TPP1, TPRG1L, TRAF7, TRAPPC4, TREML1, TRH, TRIM36, TRIM72, TRIM9, TRIP11,
TRPM2, TRPV2, TSKS, TSSK1B, TSSK2, TXNDC8, TYR, TYRP1, UBA52, UBB, UBC, ULK2, UNC13D, UNC93B1, UQCC1, USO1, USP14, USP6NL, UVRAG, VAMP1, VAMP2, VAMP3, VAMP4, VAMP5, VAMP7,
VAMP8, VANGL2, VDAC1, VDAC2, VEGFA, VEGFB, VEGFC, VEGFD, VEZT, VGF, VIPAS39, VMA12, VMA21, VMA22, VOPP1, VPS13A, VPS16, VPS18, VPS33A, VPS33B, VPS41, VPS51, VPS52, VPS53, VPS54,
VTI1A, VTI1B, VWF, WASL, WDR7, WDR72, WHAMM, WIPF1, WIPI1, WLS, WNT1, WNT3, WNT3A, WNT4, WNT5A, WNT5B, WNT6, WNT7A, WNT7B, YIF1A, YIF1B, YIPF1, YIPF2, YIPF3, YIPF5,
YIPF6, YKT6, YWHAB, YWHAE, YWHAG, YWHAH, YWHAQ, YWHAZ, ZDHHC13, ZDHHC17, ZDHHC8, ZFYVE21, ZG16, ZNRF1, ZNRF2, ZP1, ZP2, ZP3, ZPBP, ZPBP2

Gene set: cytoplasmic, membrane-bounded vesicle
